Transcription factor: ZNF273 (zinc finger protein 273)
Species: Homo sapiens
Database: ChEA3 tissue library, innate immunity
Content: genes co-expressed with the factor in samples of this tissue

Co-expressed genes (300):
SERPINA10, CFAP97D1, OPRD1, SEC14L6, TSPAN10, CFAP221, C6orf141, CATSPERG, PKD1L2, RASSF6, DENND2C, C8orf34, ZNF726, KIR3DX1, MRPS17P1, MMS22L, RP11-307A17.2, ZNF490, PLPP2, EFCAB3, ZNF829, ZBTB8A, SACK1F, HYKK, MIXL1,
ZNF383, MYO15A, ADGRF1, ZNF426, TCF23, ZNF665, SPATA4, DLEU1, C2orf81, LRRC74B, TYRO3, ZYG11A, RP11-617J18.1, AARD, EFCAB11, FUT1, GPLD1, ZNF765, ZFP42, NOS1, ACSBG1, GALR1, EML6, SPINK9, ZNF793,
RP11-111M22.2, GCNT3, FAM221A, PDE4C, ZNF826P, CACNB4, C4orf36, EYS, FBXL18, CA5B, ZNF556, MYO3B, RP5-994D16.11, KCNA7, ZNF7, PCDHB1, ZNF483, ABRAXAS1, CTD-2554C21.2, ATP1A4, KLRD1, TSLIG3C, USHBP1, C6orf132, CYP27C1,
ZNF850, PXMP4, RP11-536P16.8, ZNF493, TFAP4, DEFA11P, PTGES3L, FOXL2NB, PCDHB11, MCF2L2, TPH1, RP11-154D6.2, STXBP4, ZNF440, ZNF716, CTB-147N14.7, CYP1A2, DMAC2L, SPIRE2, KIF6, GTF2IRD2, MEIOC, TOGARAM2, AC000367.1, SLFN12L,
ZNF891, BTBD7P1, RASEF, AL023875.1, LYPD5, GYG2P1, PLIN5, CTD-2206N4.5, ELAPOR1, OR7D2, ALG14, CLEC3A, NOX4, PROM2, TMEM116, ABO, NUBPL, TRIM72, MGAT4C, PLA2R1, TRIM73, GABPB2, C4BPB, ADGRD2, MTO1,
CCDC169, CTRC, ZNF70, ZNF321P, GRM6, CEP43, BNIP3P28, GREB1, ABHD1, CA5A, RAD51C, NOG, RP11-583F2.1, SLC27A5, HERC2P8, ZNF675, CYP3A5, POLN, RP11-624J6.2, ZBTB8B, DAND5, RP11-463M14.1, SPATA6L, PDE11A, HSD17B2,
NPAP1, SEPTIN7P2, NANOG, RDH16, EPPIN, ZDHHC15, FAAP24, CRX, LDHAL6CP, FBXO15, PDZD7, OR4C7P, STMND1, LRRC2, CTCFL, AC097463.2, TSSC2, CYB5R5, ZNF843, RP11-44D5.1, HERC2P5, GDPGP1, DDX50P1, ASPA, PRDM5,
SLC1A6, SLC9A4, DIS3L, DEFB105B, SLCO1A2, TRIM58, MANSC1, PPP1R13L, RPS6KA5, INMT, POTEI, PGCKA1, DNAJC24, RBFOX3, METTL8, ZNF99, AC004129.7, CHST6, GNRHR2, MTCYBP6, XRCC2, C12orf60, SENP7, DNAJC22, ZNF396,
KCNV1, AC068287.1, CFAP107, PGM5P2, CACNA1A, AP002962.1, CTD-2026D20.3, FAM228B, RP11-536C10.15, CCNB3P1, NPFFR1, PATJ, SLC2A4, LCLAT1, MORN3, ARHGAP28, CDH7, AC008132.13, PDE6A, WFDC1, ZNF26, RP11-226E21.4, GADL1, LINC02210, LYRM7,
ZNF37BP, AL365202.1, SPATS2, CTD-2521M24.4, RP11-153I24.5, AFG2A, CFAP74, RP11-575G13.3, WDR31, SFXN2, TMEM68, CHAF1B, SHROOM4, LRRC74BNL, HTN1, GINS4, LPAL2, TMEM213, RAB11AP2, ZNF835, PIGL, HSFY5P, ZNF774, PTPN3, SLC28A2,
SCRG1, TRPV3, DCDC1, TAF8, WTIP, IGKV2-19, ROCK1P1, TPD52L1, LIPH, IYD, ATP10B, SLC36A2, RP11-386I23.1, ZNF442, IRAK1BP1, ANKS4B, RHD, OR7A18P, FGF13, EFCAB12, CTC-339O9.2, ETFBKMT, KCNJ14, RP4-569D19.5, GPALPP1,
EFHC1, SAG, CTC-281F24.3, ZNF519, PTCHD1, CYP46A1, RP11-475F14.1, NUGGC, IQANK1, MOG, CHEK2P3, ZNF626, AP1M1, CDKL5, RTKN2, CCDC122, HMGB1P39, TRPM6, RP11-706C16.13, MSANTD1, RP11-432L12.1, RP4-630C24.1, ZNF280D, CTC-233O10.1, POLR2LP1
